Organism: Saccharomyces cerevisiae S288C
Source: Gene Ontology annotations
Aspect: cellular component
Evidence codes: IBA biological aspect of ancestor; IDA direct assay; IEA electronic annotation; IPI physical interaction

Genes annotated directly (6):
- ELP2: part of, IDA PMID:11689709; IDA PMID:27872205; IDA PMID:27974378; IPI PMID:27974378; 2 more
- IKI1: part of, IDA PMID:11689709; IDA PMID:27872205; IDA PMID:27974378; IPI PMID:27974378; 2 more
- ELP6: part of, IDA PMID:11689709; IDA PMID:27872205; IDA PMID:27974378; IPI PMID:27974378; 2 more
- IKI3: part of, IDA PMID:11689709; IDA PMID:27872205; IDA PMID:27974378; IPI PMID:27974378; 2 more
- ELP3: part of, IDA PMID:11689709; IDA PMID:27872205; IDA PMID:27974378; IPI PMID:27974378; 1 more
- ELP4: part of, IDA PMID:11689709; IDA PMID:27872205; IDA PMID:27974378; IPI PMID:27974378; 2 more

GO term: elongator holoenzyme complex
A heterohexameric protein complex composed two discrete heterotrimeric subcomplexes that is involved in modification of wobble nucleosides in tRNA.
Identifier: GO:0033588
Parent terms: is a intracellular protein-containing complex; is a catalytic complex
